# heart (part 2 of 3)

Organism: Homo sapiens
Source: Harmonizome dataset GTEx Tissue Gene Expression Profiles
Set type: tissue
Association: gene-tissue associations by differential expression of gene across tissues
Measurement: gene expression by RNA-seq

1: A hollow muscular organ of vertebrate animals that by its rhythmic contraction acts as a force pump maintaining the circulation of the blood. 2: A structure in an invertebrate animal functionally analogous to the vertebrate heart. (BRENDA Tissue and Enzyme Source Ontology, BTO_0000562)

Low expression, continued:
GNB1L, PRPF3, UGT1A2P, PGAM1P7, PALS2, FTH1P25, SEC24C, HYI-AS1, C19orf48P, UBA52, TUBB8P7, TOMM5, ANGPTL6, SLC37A1, ZNF79, FAM229A, KRT16P3, CAD, FARP2, GBA3, EXOSC1, TCAF2, ERCC5, RCC1, HOXA1,
PIGL, BTAF1, ANKMY1, ZSCAN25, PAFAH1B3, WDR24, MBD6, STX18, IL9R, CEP78, RETREG2, QTRT2, NBPF10, ZNF408, ZNF425, SPMAP2, RPL15P21, RPSAP15, CICP3, KCNG3, PTPRVP, LRRC3C, TOB2P1, FCSK, GNL1,
LDLRAD1, DCTD, GPATCH1, ENPP7P8, NAGPA, EP400, ZNF800, JAGN1, CAPZA1, MREG, ZBTB24, CCDC125, MST1, BRF1, ZNF746, WDR81, TBL1X, XYLB, TIPIN, ATF6, CNOT10, L3MBTL3, TRAIP, FMR1NB, MSL1,
MEAF6, WDR5, FAM238B, SNRNP200, SLC26A11, KCNJ14, ZNF324, ZNF138, ASXL1, PLG, ZNF706, ATP2A1, SMPDL3A, AKR7L, PRSS27, CCDC157, NBPF8, APBA3, SEPSECS, KLF3P1, TRIM27, GPHRA, DRICH1, MAJIN, AHCYL2,
ATP4B, ASS1P12, MANSC4, C9orf85, CYP4F34P, SFSWAP, PSG5, CYP4F29P, NAPA-AS1, TBC1D3C, TBC1D3B, CYB5R5, EXOSC3, SEC62, ZNF396, EDC3, ZSCAN22, ARHGEF18, PRSS12, DCAF10, ALG1L2, RPS18, SNRNP70, FAM193B, OR11A1,
MATN1, D2HGDH, PDCD11, RPL28, GON4L, MED29, LTB4R, ANKRD20A9P, SNORD68, SIPA1L1, TMUB2, IGLL3P, OGFR-AS1, TTC32, HSCB, TPTE, LINC02870, GUSBP11, KRT17P1, INTS4, SGPP1, STAG3L5P, MTHFSD, INTS14, TRAPPC10,
MTFR2, SNRPE, C9orf163, SPATA21, SCARNA13, TMEM208, TRIM26, H2AC4, PNPT1P1, TOP1, C1QTNF6, GNAI3, TERB2, TMEM68, RAD9A, TMEM39B, LRRC37B, ALDH8A1, EIF2B1, NRBF2, DERL2, ZNF277, UBE2J1, CACTIN-AS1, CPNE7,
INCENP, STRA13, EMC9, SHMT1, AP1B1, SLC24A1, RANBP1, PEX11G, NPIPB6, RFC1, DCP2, MASTL, LEO1, PCF11, TMPRSS11CP, NXF1, LRTOMT, CATSPERG, PRPF39, PIGV, NBPF11, UBOX5-AS1, SYNE4, ZNG1F, CXorf38,
TJP3, NFATC2IP, NPM1P25, FOXD4, KYAT3, KCTD5, SLC5A2, NRAS, FOXP3, WDR75, PPP1R15B, GIGYF1, HNRNPA3, CSNK1G1, BCL2L2-PABPN1, METTL27, SMC1B, P2RY11, DNAH1, GALNT2, HARS1, ANKRD24, FBXW9, NUS1P1, SRD5A1,
CREBBP, SNRPA, SLC67A2, SMAP2, ARPC3P1, ACBD7, RPL36, RPL32P29, TOR1A, ZNF688, PIGQ, TAF2, DCC, FSCN3, ERAS, RFC5, PPIE, IZUMO4, PMS2CL, SLC9A4, LAT, MTMR1, IGKV2-26, SPCS1, RIPK1,
THAP3, ZBTB32, TAF4, SCAP, DDX18, UBL3, OR10G2, PBX4, CORO2A, TUT7, C16orf82, MIR4793, ZNF526, PQBP1, MORC1, RPL35P1, CLRN1, NIPA2, UPK1A, ARFGEF1, ZNHIT3, CCDC15, CCDC77, CASC3, SRSF7,
TMEM218, ZNF184, CLCN5, BORCS8-MEF2B, TMPO-AS1, SLC22A23, KRT86, TGFBRAP1, STAG3, ETNK1, VCPIP1, LYRM9, NFE2L3, LCE3D, FBXO43, DHX16, SNHG32, PIGH, RPL29, IL13RA1, MIR1304, HLCS, SNORD96A, NAIF1, UBE2Q1,
LINC00174, PTBP1P, TYSND1, MRI1, ASPDH, VPS51, RPS5, KLHL29, TIAL1, SAXO5, PARP6, NUCLEOLIN, TDP1, ZNF786, BAIAP2L2, ZNF513, VPS4B, RPS27A, AGA, TPGS1, HRH4, HIGD1AP18, HPX, CCDC134, ZSCAN21,
PIGG, CCDC24, ENDOV, ZNF789, ABHD17B, ZNF670, HESX1, ALG1, FAAP100, ANP32B, ZNRD2-DT, NCLN, TRBV5-4, TXNDC11, RPS18P12, FOXD2, EIF6, MARF1, ZMYND10, FBXL6, CYP2D8P, TMEM250, LPXN, DEGS2, KIF21B,
SLC25A1, CXXC1, NEK6, KIF27, SCAMP4, PHAF1, RPL3P7, CTR9, CEP57, CIMIP2A, ZNF782, TEX44, GCNA, FBXO9, NUP85, RASA4CP, SH3GLB2, ETV7, TRAPPC2, APMAP, ANKZF1, CHRNG, PRR14, MEN1, ZNG1E,
ATG2B, SLC16A6P1, CUTALP, ERMAP, KRT18P63, ZMYND15, CAND1, AP5Z1, CEP72, ELOF1, MTG2, MON1B, CUL9, MED8, GHDC, TRIM4, CATSPERE, FBXL9P, UBTF, TRIM16, SKP2, GMCL1, FANCG, DHX58, TMEM191A,
EXOC3, ZFAND2A, ARL6IP1, HMGCR, IGLVIVOR22-1, CRCP, SRSF9, SEC23B, EEF1A1P6, NBPF12, TKT, COMMD5, PDF, EXO5, CLTA, NUS1, DPH1, SMIM14, UBE2CP4, MRPL42P2, PRKCSH, TM7SF3, RAB8A, LINC00623, GMPR2,
SPATA31A7, SLC39A9, FAM24A, SERP1, EEF1A1, NUDT5, RAP1GDS1, PRMT6, QPCTL, BCAR4, PDCD6, MRPL9P1, CYBC1, UBE2K, GPR108, LDAH, PIGB, CXCL16, GLS2, SLC25A6P2, PTMA, PSAT1, B3GAT3, CYP2D7, EEF1A1P5,
LRIT3, SPSB2, KRT8P34, GGNBP2, UMPS, CKLF, DGKQ, ZNF780A, PRKRIP1, PGLS, PCNX3, COX5BP6, BLMH, MTX1, RPL3, SNAP23P1, EML4, EEF1A1P19, SMCR8, IFT20, IL17C, SNX14, PASK, EEF1A1P13, WDR11,
H3C13, FAM174C, P2RX4, BCRP8, NBR2, SHFL, TARBP2, CEBPA, PGBDF, PPIAP29, NSD1, TSSK6, ALDH18A1, DPM2, ZNF830, RASA4DP, SMIM15, PSMB11, PTPN18, C1orf159, ATG4C, MZF1, CLSTN3, SOCS5P4, MYO3A,
PHF10, LINC00272, NOP14, WDR53, HSD17B7P2, HEXA-AS1, TMEM183A, APAF1, COX6A1P2, NR2C2AP, SLC22A20P, UBOX5, RPL3P4, CDK5RAP3, ARFGAP1, TRMT61A, CCR6, BRD7, ARL16, PMFBP1, C2orf42, ARFIP2, PPIAP6, UBR4, ADPGK,
DCUN1D1, RPUSD1, ZNF837, GCHFR, VKORC1, LINC00184, RAB43, CDK3, ZC3H18, SPATA2L, CNIH2, DRD4, HNRNPCP4, TLE1, COX6A1, INTS5, TMEM175, ZNF318, SS18L1, PPIAP19, SNHG12, CDR2, CEP164, IGHMBP2, NDST3,
DHRS1, ZNF726, NMRAL1, RABAC1, MBOAT7, HSD17B7, LIN54, NHLRC3, PRM1, MED14, TAS2R67P, YDJC, ARHGDIA, TRAPPC14, TEKTIP1, MIR1539, PFKFB4, GEMIN6, SEC61B, STKLD1, AGAP6, RPL21P122, LMNTD2, SLC25A2, NADSYN1,
FTLP12, C1DP1, SERPINA10, HPS1, ACTG1, AP1S1, SCARNA8, SLX4IP, SLC12A9, FN3KRP, ZNF182, NBPF22P, SOWAHB, ERLIN1, WRAP73, BTD, NXT2, RFPL1S, PSMB2, UBXN1, SIRT6, ZNF600, TBC1D10A, GMNN, SLC10A7,
MOSPD3, CFAP144P1, VPS33A, PDCD4-AS1, TMEM254, CERS2, DAPK1, LASP1, TMEM210, CBX1P4, MTMR4, DCAF8, KCTD13, MUC5AC, CCNG2, NPC1, SIX6, ANAPC2, ZNF445, METTL6, ATXN7L1, PPIA, SLC25A13, ZNF285BP, NEMP1,
RGS9, GLDC, RAD21L1, MSH6, SH3GL1, ACRBP, TRIM65, SBF1, RIC1, TRAF4, ZFYVE27, SLC25A22, GARIN2, AFG3L1P, TBC1D2, ZNF101, RAB43P1, ZGPAT, TBK1, SPG21, UCK1, SATB2, PARP16, FAM117B, BCAP31,
COMMD9, TLE1P1, CTC1, MYO19, TMTC4, KCTD18, SLC29A3, MYO3B, VPS52, POMK, ZNF654, SLC11A2, NSMCE1, SMURF1, RCE1, BRPF3, RPL38, RRH, ASLP1, PRM2, ZW10, RTEL1, NSMF, MRPL43, CD2AP,
TXN, ASB7, MCM9, PABPC1, ALKBH4, LYZL6, EXOC4, KNOP1, NABP2, ETV2, DHRS13, ISG20L2, TRIM28, BGLAP, SART1, THAP7, PTCHD3P3, GTF2H2B, RPL13A, HNRNPC, OR7D2, ITM2BP1, RELA, SERPINA4, RDH11,
TRIM73, KDM4C, CCDC28A, SMARCD2, VN1R5, SGCZ, GTF2E2, FASN, TRIM11, PHF7, OR5B12, SOAT1, ZNF202, VARS2, SF3A2, RECQL5, EP300, PYCR3, SNX30, NECAP2, SLC27A5, MARCHF1, TM9SF2, PPIAP31, FNDC3A,
SMIM15-AS1, DENND11, PEX5, NUP205, SCLY, RPS4X, AP1G2, SF3B1, FIRRM, PSTPIP2, MIR939, TGDS, SEPHS1, MAPK13, GTF2IP1, MID2, EDEM1, NEK8, TAF9P3, CTBS, IL13, STAG3L3, SERPINC1, PDE6G, CRIPTOP5,
PPP1R35, PANK2, TSGA10, RSPO3, KCTD14, LINC00683, BSDC1, RNF13, SLC12A1, FAAP24, RNF40, CIRBP-AS1, CSAD, EIF3L, CMIP, YPEL3, PLPP5, SURF2, CDAN1, CCAR2, MIR4658, ADAR, PRRT3, RPS12, PMS2P9,
RABGEF1, RPS2P48, RPL32, NPEPL1, ZNF777, NECAP1, TBC1D17, ETHE1, SF3A1, TMEM209, IQCF5-AS1, TRAV26-1, PAQR7, SNHG1, TMPO, MIS18A, CSTF3, AKAP8, DRD1, TMF1, LHX4, TRAPPC11, SEC24A, TBC1D22A, DMAP1,
TAF4B, LELP1, TXNDC12, LRRC45, RPL13AP5, MAST3, HS2ST1, ARB2BP, YTHDC1, ING1, TRAV38-1, FIGNL1, SATB2-AS1, AGBL2, TXLNA, ACAT2, IDNK, TNFSF13, MTERF4, IL7, PRELID1, GPX5, LSR, TGS1, OR1B1,
VAC14, LEMD2, SFI1, ACY3, CACNA1I, PRPF6, FBXO33, SLC23A1, SLC35A3, CLK2, HMGN2P3, SLC71A1, CARD11, RUSC1-AS1, YTHDF2, LPIN2, ERP29, RPL10A, GINS2, SMIM7, COP1, GNB2, CIAO1, PCED1A, HMGB4,
IL4, KDM2A, ZNF414, PRKCQ, UNC93B6, CEP104, ATP13A2, GTF2H3, KMT5B, XKR8, ATAD3B, SDCCAG8, SCFD1, STK16, RNF216P1, AMPD2, KTI12, EXOSC10, DNAH12, SHC1P2, PRRC2C, TMEM253, COASY, MAD2L2, CRP,
FAM53A, HSF5, RFT1, STK4, NRADDP, MAGOHB, SUZ12, TAF1A, STAT2, EDRF1, KSR1, LRFN1, TBC1D30, NLRP9, TALDO1, RPLP0, MIR3614, FTSJ1, TRGV8, RPL12P9, BANP, ZNF646, RPL4P4, SLAMF6P1, TRBV27,
DYNLT2, GOLGA5, TSLIG3C, MKRN1, ADAM8, DUS3L, RBBP9, ARPC3, FLVCR1, CCHCR1, LINC00589, MORN1, TRBV5-6, AGAP10P, CNGA4, DNAJC17, TRIR, FBXO7, PHF3, ZNF815P, RPL27A, PKD2L1, TRIAP1, APTX, MTX1LP,
SMN2, OFD1, PARP10, CPNE1, TANK, ZNF263, TMEM248, TRMT10B, CDK9, GAR1, GUSBP2, VOPP1, STAG2, TMEM62, ZC3HAV1, CUX2, RPS8, GBA1, AP3B2, ZNF574, RPL4, RSPH10B2, BCL2L11, UHMK1, SNRPGP5,
RPL4P5, TRIM35, GML, MAP3K13, ANKLE2, KMT2C, ZNF398, VAV2, CCNL1, PFKL, GTF2A1, HCG25, EWSR1, PPIAP22, CORO1B, ATAD2B, TBL2, TOMM20L, HNRNPA1P59, RPS7P3, TRIM36, NDOR1, VCPKMT, CUTA, HMGN2P5,
ACIN1, STIM2, TMEM220-AS1, VAMP1, ZNF500, GTSF1L, TCF25, RPL18AP3, PISD, ZBTB49, ZNF692, NBPF9, RECQL4, CTC-338M12.4, PEG10, RPSAP1, GRTP1, CHCT1, RAB40C, C21orf58, KIF13B, RPL13P12, NSUN3, UNC93B7, POLD3,
TPST1, MMP24OS, GLCCI1, HEATR9, PAXX, POLR1C, FBXO5, RPL12, IMP3, CCDC22, VARS1, CRYZP1, NCOA7, FOXR1, HSPBAP1, BAX, CTCF, TMEM87B, SNX11, MYO6, WDR43, RORA, C1orf35, MACC1, IL23A,
CNTROB, BSCL2, ATXN1L, NDEL1, ZNF518A, HIGD2B, RBM8A, ALG1L15P, FDFT1, FAM85B, RAB5C, RPLP0P6, DHX37, SART3, ALOX12, CLN3, RTL10, PMS2P3, AFG2B, GRIPAP1, OSBPL10-AS1, TAS2R62P, TLE3, RPS15A, RPL31P52,
CARHSP1, SRMS, C12orf43, DGCR8, ANKRD36BP2, LMF2, RPS9, CCDC9, LINS1, FAM47C, PAN3, PIGO, FTOP1, DTX3L, IFFO2, NFX1, CCDC138, CTAGE12P, MYO10, CAMK2G, EML5, SNORD14A, CASC8, UBE2CP2, NSD3,
GPR150, RABL2B, TFF2, BRWD3, SRP19, TICAM1, PABPC1L, DLGAP3, ATF2, NUMB, PPP4C, RAD18, RBCK1, METTL13, RSL24D1, TRAPPC4, TYK2, CD164, PRDM7, PADI3, SEC23IP, ZBTB5, AP1AR, EPHA1, PRELID1P1,
SNHG17, SP3, GTF2H2, PCBP1, RPL13P5, C2CD2L, IQCC, ITIH4-AS1, C16orf96, ZSWIM6, DTD1, CYP2D6, PTMAP2, NGDN, MVK, ADNP, NT5C3A, PRPS2, GTF2H2C, SHISAL2A, ZNF26, USP40, SUV39H2, CNPY3, NEIL1,
NAA16, FBXO22, FAM13A-AS1, DEAF1, INSL6, MORC2-AS1, SYF2, PI4K2B, ATP6V0A1, RIN1, BAZ2A, SPATS2, PAN3-AS1, ERCC2, SNORA29, ZNF592, AHCYP2, LSM6, SCARNA2, TINF2, KMT2D, RN7SK, GJD4, RBP3, RPS2,
STAT5B, DOLPP1, CSPP1, VPS33B, IL18BP, RPL19, GOLGA8B, PPM1D, RPL12P4, HNRNPU, CD6, ZACN, AK4P4, HIC2, NDUFAF4P1, EFHD2, SPACA1, GSTA3, RPL9P29, FAM107B, TUBBP5, ATF4, PRR3, ITPR2, BTBD16,
CARMIL3, SRSF10, INSIG2, BCL2L15, OLMALINC, MSL3, WRAP53, TM9SF4, GTPBP1, TTC7A, RAB22A, GCFC2, SSR1, H1-10-AS1, AKAP9, TMT1A, ZBTB34, TSEN34, RPL3P2, CD5, HOXB13, RSPH1, UVSSA, KCNH1, ALPG,
TANGO6, TOE1, UTP14A, CSTF1, UFL1-AS1, NOPCHAP1, ZNF558, HELLS, ZNHIT2, POU2F2, RAB11B-AS1, PRB2, MINPP1, GNPTG, ACTRT2, RIPPLY3, ZNF185, PRR19, FBXL4, UBE2L6, FANCD2, RAD51-AS1, ZNF446, DECR2, RPL36AL,
NEDD8, SFPQ, LSM2, H3-3B, DTNB, ACTL7B, CCDC61, KIN, CIZ1, CD2BP2, EIF4E2, SLC18B1, GUSB, TUBGCP2, CDC20P1, RNF114, ENPP2, KRAS, RCC2, SMARCD1, SPIN3, PAXBP1, RSBN1, BROX, SASS6,
RPL18A, RNVU1-14, FBXL15, FNBP4, CRB3, VSIG10, C8orf74, CFAP20DC, LINC00852, CENPCP1, HNRNPA1P7, SEPTIN14, KCNK18, YIPF5, RIF1, ATG5, YIPF3, GMIP, AATF, CREB3L4, ZNF683, LPAR2, AMH, TRIM14, KNTC1,
HOOK3, SMARCC2, ZNRF4, GRM7, KLF3, ABI1, CRYBB2P1, RNF149, MFSD8, KLHDC10, TPRA1, TBC1D3P5, INSIG1, RPL37A, MYO1E, MYEOV, ZNF213, ITGB7, CNR1, PWP2, CORO7, METTL14, ANGEL2, SEPTIN9, AP5B1,
NRBP1, SS18L2, EIF2S2, AKR1A1, TMPRSS9, LINC00426, ADPRS, PARP8, DMXL1, SLC37A3, NFYA, NKAP, CAMK4, RNF214, ATRIP, ASTE1, RPL10AP6, TMEM97P1, DRC2, SAMD3, ANKRD61, COPS7B, SNRPD1, SNORA7B, PTBP3,
CD27, ALG3, RPL31, MIR194-2, ZBTB7A, PDPK1, PRDM4, TMEM87A, NBPF14, HDHD5-AS1, DCDC2, SLC25A1P3, CAMKK2, DCAF17, SUMO1, SLC19A1, VN1R48P, PTMAP5, SKIC2, ODF1, UFSP1, EEIG1, NBPF20, HKDC1, ZBTB17,
WIPF2, TSNARE1, GLB1L, KHK, NAPSB, HEPHL1, PSMB4, CYP26C1, TPH2, GPR78, GTF2IRD1P1, ACTL9, TEX101, TTC31, SETD1B, OR1L1, CNOT7, H4C3, DTYMK, ZFYVE1, POLR3C, LYPD6B, SLC25A47, GASK1A, C14orf93,
CD8B, RBM41, SF3B4, USF3, CERKL, FGA, THG1L, ATAD5, SPATA42, ASCL3, TNRC18, PHF14, FAM32A, LHX5, AHCYL1, TBX19, ADCK5, C18ORF21, SYT6, ATR, DENR, HACD3, NFAT5, ZNF195, PRP4K,
RPS11P5, CRTC1, ACSM2A, CYP2W1, SLC30A7, APCS, KCNAB3, HSPA14, CCDC191, SETD5, PSMF1, SEC13P1, PLA2G10, SUDS3P1, ANKRD20A11P, ATF6B, RBBP8, STX16, USP43, NSA2, CFL1P5, IFT25, TMCO2, NSUN5P2, ZNF862,
HIGD1AP17, RPS2P35, RSPH14, RNASET2, PDZD9, ZKSCAN1, CCNF, AASDH, UNC93B1, RNA5SP477, TMEM222, ITFG2, DHRS12, MBIP, TMEM156, EEF1A1P24, DNASE1L2, ZNF443, POU3F4, ZNF497, FBXO4, CHMP1A, KRTAP5-6, CCDC120, KIAA0586,
TBC1D22B, OR2C1, PLD4, FBXL20, CDC50A, BCL2L14, FCHO1, POLH, CSHL1, MAP1S, MITD1, F9, ALCAM, RBM26, KDM1A, ATP6AP1L, SEC13, ALDH3A2, SLC67A1-AS, PILRA, FBXL14, CPB2, GSTO2, TRMT6, CRTAM,
CABLES1, NUMA1, RPS2P5, ZDHHC6, FAAHP1, ACVR2B, HNRNPCP2, NFKBID, MCM3AP-AS1, SDAD1, PRR5, POLE3, ATP11C, VPS11, HAUS2, DTD2, ZNF343, SQLE, STRA8, CICP9, FAM133CP, HMGN1P4, CCL28, LINC00559, ZNF33B,
ADAT1, SNORD60, UBALD1, SWT1, INTS4P2, ATG7, LANCL2, APOA5, KMT2A, EIF4A1P5, CIMIP4, TBC1D2B, PEX11B, RPL34, CATSPER2, RPL32P3, UBAP1L, PHF23, BRPF1, WDFY1, CBLIF, TRRAP, MPC1L, FAM186B, PRAM1,
RPS2P46, SNRPEP4, HOXA5, ACOT12, SLC39A5, CDKN2B-AS1, SNORA6, TCAF2P1, DMXL2, BAZ1A, TAF5, MARK2P9, FOXJ1, RPL36P4, TXNL4B, SNORD9, USP1, TMEM220, TPM3P6, SPATA32, YY1, COMMD4, RPL23AP10, AMPD3, TCTA,
ASB13, U2SURP, KAT6A, CCDC97, ALX3, HNRNPA3P5, SUDS3, COPE, LINC00849, AKT2, NCOA5, HM13, ZNF239, C2orf68, SAP30BP, N4BP1, VHLL, RAB2B, A3GALT2, GNA13, VPS13B, XRCC1, EEF1A1P9, ESS2, EED,
FHIP1B, PPP3R1, SLC60A2, ZNF799, HNRNPKP1, CLEC4A, SKAP1, ATG16L1, NT5C, IRAK4, ZNF616, PLXNB2, C2orf15, SPCS2, BPIFA3, MOSPD2, RPS7, RIMBP3, GMDS, PSMG2, OGG1, CYB561D1, TDRG1, PECR, SACM1L,
PRR14L, PFN1P11, GPRC6A, FGB, LRRC19, RBM14, PNPLA7, LINC00917, DNAJC2, ZNF490, TUBB7P, FAM9B, RADX, SACK1A-AS1, SHISA5, HMGXB3, MIR135A1, CENPC, UBE2Q1-AS1, C6orf58, TIMM9, CYREN, ACBD4, FAM157A, NUP35,
FAAH, SPAG5, RPL14, FAU, RGL4, CBX3, PPIEL, SARS2, PMM1, TM4SF19, CCDC142, GNL3, BAG4, MEA1, GRID2IP, ANAPC1, SLC35D4, ZNF557, NPIPB4, OGFOD2, RFX1, PLEKHG7, PROC, PCK2, CHURC1,
SAFB, PITHD1, OR7E62P, PI4KB, ANKRD13C-DT, H2BC19P, EHMT2, SPCS2P4, EIF2D, PRPS1P2, TMEM266, PIM2, TOP3B, GTF2E1, CHD8, HMGA1P4, UPF2, APBA2, ZMYM3, PHF11, RPL30, MRPS18AP1, WEE2, MBD1, SDE2,
H2AB1, GDF15, DGUOK-AS1, EEF1A1P11, ALG1L9P, SPAG6, TINCR, MOGS, MARCHF6, NOC3L, OR1L3, RPL23A, SCNN1B, SZT2-AS1, MROH6, IFIH1, TEDDM1, PRR25, MAPK6, CPSF3, USP6NL, PRSS41, PRPSAP2, YIPF2, RPL9,
TRIM74, DHX40, GPN1, DEF6, NADK, DZANK1, RASA2, FAM133B, MAGOH2P, CASC16, ALKBH6, BLNK, KMT5C, ZC3H11D, SYCE2, SIRT1, RPS14, PROSER2, WDFY2, EFCAB11, HENMT1, NBPF15, PLCXD1, CREB3L3, RDM1,
RACK1, WHR1, HMGN1P38, TRIM62, RPL29P11, LINC00944, DNPH1, HNRNPM, BET1L, RNF130, CLK4, CENATAC, ARL2BPP10, RPS7P1, MIIP, OR2L1P, CAPG, ZDHHC24, MTND4P9, SMARCAD1, B9D2, RBM22, MAGEB6, RPL7A, YEATS4,
SERTM2, DIDO1, EIF4A1P10, ARMH1, KAT5, UCK2, IGBP1-AS1, TRPC5, VESTAR, TCOF1, CASP7, DHFR, OTUB2, ZNF133, C1QTNF3, TMOD4, DFFB, ZNF165, NMI, TGM7, ARHGEF1, RBM5, ARL9, RUSF1, LSM7,
ADAMTS17, MIR937, KIFC2, CCDC6, COL11A1, ARHGAP8, TAFA2, PWWP2A, HNRNPA3P1, UGT1A10, CEP43, TRA2A, WRN, BTLA, SHMT2, TJAP1, LINC00608, SREK1IP1, TECR, HNRNPA1P10, RBP5, PNPLA6, PI4KAP1, UNC5CL, COX5BP3,
U2AF2, IGBP1, PPIG, PSMC3IP, SPIN4, HMGN5, CAPZA3, SBNO2, DDB2, PSMA2, HNRNPA3P12, RGPD2, DUS1L, DCPS, NAPA, LINC00173, ACLY, PET100, SLC25A5P1, MCOLN1, TWF1, CNP, RFPL1, NCBP2-AS1, FAM90A25P,
CWC22, VPS54, TRAV3, TSGA10IP, NKAPP1, NBN, GDAP1, PROSER1, ERI1, CDX2, TELO2, SRCAP, SEC14L4, B4GALT7, WDR27, SET, COX7B2, AKAP5, DDX25, ING5, SNRPB, KIF3B, RNASEK, ETAA1, SCRIB,
SNORA10, PSPN, PRSS53, DBP, ZKSCAN4, SLC35F3, ZNF627, CYP2F1, TADA2A, HNRNPH1, CAPS, GOLGA6A, TSPAN10, SLC26A5, UNC93B5, RER1, MIR602, IFNA10, PRM3, ARID4A, INVS, FAM133DP, MVD, ZGLP1, EIF4B,
TBCCD1, PIGM, XRN2, CLPTM1L, MINAR1, PPP1R21, TMEM219, PATZ1, ADAM1A, KLHDC7B, MTMR8, CIRSR, RHBDD2, SLC26A1, IGKV3OR2-268, TRAPPC8, AAMP, VAMP7, VN2R10P, RPS3AP39, SRSF1, GAPDHP66, SLC35A5, RHNO1, MIER1,
PLAC8L1, NIBAN3, LINC00381, IGLV2-5, WIPI2, GRIK1, SLC5A11, PAXBP1-AS1, C1orf167, SNORA21, PTP4A1P1, SPEM1, OR5AC2, FANCC, ZBED10P, EBAG9, CAPN3, SLC39A4, RPS6KB1, AZIN1, EML3, SNHG11, PDILT, POLR2C, AP1S3,
CDH1, TRAF2, ATXN7L3, ANKDD1B, LRRC14, UPF3AP1, NUP160, SHANK2, LCOR, OVOL3, CFHR2, ZZZ3, CDK10, FAM86C2P, SLC30A6, TLE4, IRF3, RAD51B, LDHAP2, PTPRCAP, RALGAPA2, GCN1, PCGF1, CDC16, DEPDC5,
MAPK14, TRIM43CP, RNF26, VMO1, OXLD1, RPL7, GS1-24F4.2, TSPAN16, WEE2-AS1, HNRNPK, WDCP, DDX42, B3GNT3, SLC44A4, ERGIC1, RB1-DT, TTC21A, MARVELD3, RSRC2, LINC00937, CARMIL2, LINC00868, TSNAX, PANK3, UNC45A,
MACC1-AS1, C19orf67, STXBP3, NCAPD3, ZNF821, SESN3, CEBPZ, ASGR1, HSD17B11, TRBV28, POLR2H, BCL2L10, ADAM3A, CCDC70, NVL, SUPT16H, OR2T12, NDST2, IL17RA, DND1P1, RPS25, ZNF124, R3HDM1, CCDC126, NLRP4,
PHLDB3, SH3BGRL3, UGT2B17, PMS1, ZXDB, JMJD1C, DENND1C, THOC6, TMCC3, RPL41P1, XPOTP1, LTO1, SYCE1L, TRPM2, ZNF451, ARPC5, JUND, KLK2, DENND6B, ZNF142, IKBKE, BCLAF1, CYP2B6, APOBEC3H, DHX57,
S100PBP, PELI2, TAF1B, RFX3, SIM2, ERGIC3, PEX2, MLXIP, ERI2, LIPA, SELENOH, MKS1, REXO6P, TIRAP, PSTK, RPS7P11, TMED6, PPIP5K1, AGFG2, STK24-AS1, VWA5A, TAF1, CARD14, GFUS, NEK4,
PCNA, IFNAR1, EEF1B2P2, GNRHR2, SNORD35B, COL20A1, PRSS55, PIKFYVE, CREBZF, ARL17B, METTL23, POLD1, ZNF19, HNRNPD, ZBTB39, EMID1, RNU5B-2P, GARIN6, SNORC, RPS3A, ZNF140, SNORD12C, PHKG2, ELOA, PARP11,
ASB16-AS1, RUFY3, RNA5SP383, INO80E, DPY19L3, UBXN8, KCNE2, DCST2, TAS2R3, SNORD88B, RMDN3, MON2, EIF4A1, SIKE1, INO80, KIF4B, ADH4, FANCL, FAM177B, TRBV29OR9-2, ERG28, TMEM79, INHBC, CCDC25, IGLV2-33,
ZC3H10, ZG16, MIR4453, AXDND1, GLMP, GLB1, CTH, IGF2BP3, HMGB3P24, GDI2P2, LMBRD1, HNRNPA1, RNF121, KRT17P2, DENND2D, TNFRSF17, SMARCA4, TOPBP1, ZNF333, OVGP1, ATP6V1E2, ZNF207, LRFN3, PLRG1, SUMF1,
SREBF1, COX6B2, LLGL2, PGBD2, GRWD1, CABP7, GPHA2, CYB5D2, PRSS22, NFKBIE, COX10-DT, RNVU1-6, TMPPE, UTP4, ZMYND19, PIGHP1, SLC35B3, CDK11B, TMEM161B, TMA16, OR2W1, PYCARD-AS1, GALR2, OSBP, DNASE1,
NSUN5P1, FDPS, TERC, ZNF180, DMRTC2, CNN2P6, NDC1, HOXA-AS3, MSTO2P, RABEPK, SAC3D1, NOL9, INTS6, LIMK1, SPOPL, SPNS1, RPS3AP26, NPM1, SEC11A, ZBTB1, SRRM2, CCAR1, SEPTIN14P6, MORC4, SAXO4
